Organism: Caenorhabditis elegans
Source: Alliance of Genome Resources disease annotations
Evidence codes: IEA electronic annotation

Associated genes (2):
- unc-22 (Twitchin;non-specific serine/threonine protein kinase): implicated via orthology, IEA based on TTN (Hsa), Ttn (Mmu)
- igdb-2 (Ig-like and fibronectin type-III domain-containing protein 2): implicated via orthology, IEA based on TTN (Hsa)

Disease: dilated cardiomyopathy 1G
A dilated cardiomyopathy that has material basis in mutation in the TTN gene on chromosome 2q31.
Identifier: DOID:0110430
Synonyms: CMD1G
Parent terms: is a monogenic disease; is a dilated cardiomyopathy
